Organism: Homo sapiens
Source: Harmonizome dataset GeneRIF Biological Term Annotations
Set type: biological term
Association: gene-biological term associations from literature-supported statements describing functions of genes
Measurement: association by literature curation

Genes (7):
ABCC9 CACNA1S CYP17A1 GH1 SCN4A SLC12A3 WNK1

Gene set: hypokalemic
